# TG(18:2(9Z,12Z)/22:6(4Z,7Z,10Z,13Z,16Z,19Z)/22:5(4Z,7Z,10Z,13Z,16Z))

Organism: Homo sapiens
Source: Harmonizome dataset HMDB Metabolites of Enzymes
Set type: metabolite
Association: protein-metabolite associations by manual literature curation
Measurement: association by literature curation

Genes (34):
- CEL (carboxyl ester lipase)
- SLC27A1 (solute carrier family 27 member 1)
- PNPLA3 (patatin like domain 3, 1-acylglycerol-3-phosphate O-acyltransferase)
- PNPLA4 (patatin like domain 4, phospholipase and triacylglycerol lipase)
- P4HB (prolyl 4-hydroxylase subunit beta)
- MOGAT3 (monoacylglycerol O-acyltransferase 3)
- APOA4 (apolipoprotein A4)
- CPT1A (carnitine palmitoyltransferase 1A)
- PLB1 (phospholipase B1)
- CES1 (carboxylesterase 1)
- MOGAT1 (monoacylglycerol O-acyltransferase 1)
- LIPG (lipase G, endothelial type)
- LIPA (lipase A, lysosomal acid type)
- LPL (lipoprotein lipase)
- CETP (cholesteryl ester transfer protein)
- MTTP (microsomal triglyceride transfer protein)
- MOGAT2 (monoacylglycerol O-acyltransferase 2)
- DGAT1 (diacylglycerol O-acyltransferase 1)
- PNLIP (pancreatic lipase)
- APOC3 (apolipoprotein C3)
- LIPF (lipase F, gastric type)
- LIPE (lipase E, hormone sensitive type)
- DGAT2 (diacylglycerol O-acyltransferase 2)
- PNLIPRP2 (pancreatic lipase related protein 2 (gene/pseudogene))
- CD36 (CD36 molecule (CD36 blood group))
- APOA5 (apolipoprotein A5)
- APOA1 (apolipoprotein A1)
- APOB (apolipoprotein B)
- CPT2 (carnitine palmitoyltransferase 2)
- PNLIPRP1 (pancreatic lipase related protein 1)
- LIPC (lipase C, hepatic type)
- MGLL (monoglyceride lipase)
- APOE (apolipoprotein E)
- CPT1B (carnitine palmitoyltransferase 1B)

Link: http://www.hmdb.ca/metabolites/HMDB52823
